# abdominal 4 ventral adult muscle precursor cell

Organism: Drosophila melanogaster
Source: FlyBase phenotype annotations (phenotypic class, or the anatomical structure affected)

Any abdominal ventral adult muscle precursor cell (FBbt:00003251) that is part of some abdominal segment 4 (FBbt:00000025).

Genes whose perturbation gives this phenotype (1):
- numb (numb): numb<1> PMID:9428422

Identifier: FBbt:00003255
Synonyms: ventral adult muscle precursor cluster abdominal 4
Parent terms: is a abdominal ventral adult muscle precursor cell; part of abdominal segment 4
